Phenotype: swim bladder formation
Species: Danio rerio
Database: ZFIN single-gene phenotypes, by affected structure or process
Description: The process that gives rise to the swim bladder. This process pertains to the initial formation of a structure from unspecified parts. The swim bladder is used by some fishes to maintain buoyancy and may function in addition as a sound producing organ, a sound receptor, and a respiratory organ.
Identifier: GO:0048797
Synonyms: gas bladder biosynthesis; gas bladder formation
Parent terms: is a animal organ formation; part of swim bladder morphogenesis
Aspect: biological process

Genes whose perturbation gives this phenotype (11):
- atp6ap1b (ATPase H+ transporting accessory protein 1b): (process quality) atp6ap1b<hi112Tg/hi112Tg> ZDB-PUB-991102-1
- eef1g (eukaryotic translation elongation factor 1 gamma): (delayed) eef1g<hi14Tg/hi14Tg> ZDB-PUB-991102-1
- exoc2 (exocyst complex component 2): (arrested) exoc2<hi96Tg/hi96Tg> ZDB-PUB-991102-1
- ghrl (ghrelin and obestatin prepropeptide): (process quality) WT + MO1-ghrl ZDB-PUB-090310-14; (process quality) WT + MO2-ghrl ZDB-PUB-090310-14
- ihha (Indian hedgehog signaling molecule a): (disrupted) AB + MO1-ihha ZDB-PUB-090511-18
- naca (nascent polypeptide associated complex subunit alpha): (arrested) naca<hi5Tg/hi5Tg> ZDB-PUB-991102-1
- nop14 (NOP14 nucleolar protein homolog (yeast)): (arrested) nop14<hi63Tg/hi63Tg> ZDB-PUB-991102-1
- selenon (selenoprotein N): (growth quality of occurrent) WT + MO4-selenon ZDB-PUB-061205-15; (growth quality of occurrent) WT + MO1-selenon ZDB-PUB-061205-15
- si:ch211-114c12.2 (si:ch211-114c12.2): (arrested) si:ch211-114c12.2<hi37Tg/hi37Tg> ZDB-PUB-991102-1
- smo (smoothened, frizzled class receptor): (arrested) smo<b641/b641> ZDB-PUB-090511-18
- zfp36l2 (ZFP36 like 2 zinc finger CCCH-type): (delayed) WT + MO1-zfp36l2 ZDB-PUB-240207-1
